# PD182748

Organism: Homo sapiens
Source: Probes & Drugs

Targets (4):
- ESR1 (estrogen receptor 1): biochemical pActivity 7.66
- ESR2 (estrogen receptor 2): biochemical pActivity 8.24
- HSD17B1 (hydroxysteroid 17-beta dehydrogenase 1): biochemical pActivity 5.62
- HSD17B2 (hydroxysteroid 17-beta dehydrogenase 2): biochemical pActivity 6.52
